# Enalapril

Organism: Homo sapiens
Source: Harmonizome dataset CTD Gene-Chemical Interactions
Set type: chemical
Association: gene-chemical associations by manual literature curation
Measurement: association by literature curation

A dicarboxylic acid monoester that is ethyl 4-phenylbutanoate in which a hydrogen alpha to the carboxy group is substituted by the amino group of L-alanyl-L-proline (S-configuration). (Chemical Entities of Biological Interest Ontology, CHEBI_4784)

Genes (79):
ATP1A2 TGFB1 VEGFA APOE EPO NFKB1 ADRB1 SLC22A7 ANG HMOX1 IGF1 REN CYP3A4 PTHLH F3 PTH1R ABCC4 ACTA2 AGT NPPA BDKRB2 SOD1 CASP3 SLC22A8 ICAM1
TLR4 PPARG PDPN GSK3B CAT TGFBR1 AVP NOS3 VCAM1 PRKCA IL6 BAX ATF2 KNG1 HYAL1 PTGS2 NOS2 ATP1A3 TGFBI CYCS CASP9 TNF LEP PPARA SELP
MYH7 MYH6 IL1B CLU IL1A SMAD7 CCL2 AKT1 ACVRL1 GH1 STAT3 NPPB MAPK9 SLCO1B1 CYBA SOD2 EPOR NDST1 CCN2 BCL2 NOA1 SERPINE1 SLC15A2 COL4A1 ACE
SLC22A12 BDKRB1 CLTRN SMAD2

Link: http://ctdbase.org/detail.go?type=chem&acc=D004656
